Therapeutic Target Database, literature-reported target

Drugs by highest clinical status
Investigative: RHC80267 (inhibitor)

Function: Catalyzes the hydrolysis of diacylglycerol (DAG) to 2-arachidonoyl-glycerol (2-AG), the most abundant endocannabinoid in tissues. Required for axonal growth during development and for retrograde synaptic signaling at mature synapses.
EC number: EC 3.1.1.-
Synonyms: Sn1-specific diacylglycerol lipase beta; KCCR13L; DGL-beta
Gene: DAGLB
Target: Diacylglycerol lipase beta (DAGLB)
